# negative regulation of mitochondrial membrane permeability (GO:0035795)

Organism: Mus musculus
Source: miEAA, GO Annotations indirect mature

microRNAs (14):
mmu-miR-466i-3p, mmu-miR-466f-3p, mmu-miR-466m-3p, mmu-miR-3971, mmu-miR-384-3p, mmu-miR-195a-5p, mmu-miR-466o-3p, mmu-miR-16-5p, mmu-miR-497a-5p, mmu-miR-181b-5p, mmu-miR-362-3p, mmu-miR-15b-5p, mmu-miR-329-3p, mmu-miR-1969
